GO term: histone H4K20me1 reader activity
Species: Sus scrofa
Database: Gene Ontology annotations
Description: A histone reader that recognizes a histone H4 monomethylated at lysine 20.
Identifier: GO:0140117
Parent terms: is a histone H4 reader activity
Aspect: molecular function
Evidence codes: IEA electronic annotation

Genes annotated directly (3):
- MBTD1 (mbt domain containing 1): enables, IEA
- L3MBTL2 (L3MBTL histone methyl-lysine binding protein 2): enables, IEA
- NCAPG2 (non-SMC condensin II complex subunit G2): enables, IEA
